presequence pathway of mitochondrial protein import
Rattus norvegicus, Rat Genome Database Pathway Ontology annotations

A classical pathway of mitochondrial protein import that delivers matrix resident and some of the inner membrane proteins. The precursor proteins are synthesized with an amino terminal peptide extension - the presequence. Translocase complexes, chaperones and processing enzymes cooperate in the process.

Identifier: PW:0002137
Parent terms: is a mitochondrial protein import pathway
Evidence codes: ISO sequence orthology

Genes annotated directly (24):
- Dnajc19 (DnaJ heat shock protein family (Hsp40) member C19): ISO PMID:25542066
- Grpel1 (GrpE-like 1, mitochondrial): ISO PMID:25542066
- Grpel2 (GrpE-like 2, mitochondrial): ISO PMID:25542066
- Hspa9 (heat shock protein family A (Hsp70) member 9): ISO PMID:25542066
- Immp1l (inner mitochondrial membrane peptidase subunit 1): ISO PMID:22172993
- Immp2l (inner mitochondrial membrane peptidase subunit 2): ISO PMID:22172993
- Mipep (mitochondrial intermediate peptidase): ISO PMID:22172993
- Pam16 (presequence translocase associated motor 16): ISO PMID:25542066
- Pmpca (peptidase, mitochondrial processing subunit alpha): ISO PMID:22172993
- Pmpcb (peptidase, mitochondrial processing subunit beta): ISO PMID:22172993
- Romo1 (reactive oxygen species modulator 1): ISO PMID:25542066; ISO PMID:25633533
- Timm17a (translocase of inner mitochondrial membrane 17A): ISO PMID:25542066; ISO PMID:25633533
- Timm21 (translocase of inner mitochondrial membrane 21): ISO PMID:25542066; ISO PMID:25633533
- Timm23 (translocase of inner mitochondrial membrane 23): ISO PMID:25542066; ISO PMID:25633533
- Timm44 (translocase of inner mitochondrial membrane 44): ISO PMID:25542066
- Timm50 (translocase of inner mitochondrial membrane 50): ISO PMID:25542066; ISO PMID:25633533
- Tomm20 (translocase of outer mitochondrial membrane 20): ISO PMID:25542066; ISO PMID:25633533
- Tomm22 (translocase of outer mitochondrial membrane 22): ISO PMID:25542066; ISO PMID:25633533
- Tomm40 (translocase of outer mitochondrial membrane 40): ISO PMID:25542066; ISO PMID:25633533
- Tomm5 (translocase of outer mitochondrial membrane 5): ISO PMID:25542066; ISO PMID:25633533
- Tomm6 (translocase of outer mitochondrial membrane 6): ISO PMID:25542066; ISO PMID:25633533
- Tomm7 (translocase of outer mitochondrial membrane 7): ISO PMID:25542066; ISO PMID:25633533
- Tomm70 (translocase of outer mitochondrial membrane 70): ISO PMID:25542066; ISO PMID:25633533
- Xpnpep3 (X-prolyl aminopeptidase 3): ISO PMID:22172993
